Organism: Homo sapiens
Source: miEAA, GO Annotations indirect mature

microRNAs (89):
- hsa-miR-4433a-3p
- hsa-miR-4676-3p
- hsa-miR-190a-3p
- hsa-miR-4316
- hsa-miR-4481
- hsa-miR-29b-3p
- hsa-miR-320a-3p
- hsa-miR-3973
- hsa-miR-524-5p
- hsa-miR-195-5p
- hsa-miR-153-3p
- hsa-miR-548av-5p
- hsa-miR-548k
- hsa-miR-4745-5p
- hsa-miR-16-5p
- hsa-miR-92a-3p
- hsa-miR-216a-5p
- hsa-miR-1296-3p
- hsa-miR-6847-5p
- hsa-miR-8054
- hsa-miR-6803-5p
- hsa-miR-616-5p
- hsa-miR-3187-3p
- hsa-miR-10a-5p
- hsa-miR-2861
- hsa-miR-3190-5p
- hsa-miR-140-5p
- hsa-miR-125a-5p
- hsa-miR-500a-3p
- hsa-miR-372-5p
- hsa-miR-6751-5p
- hsa-miR-5011-5p
- hsa-miR-4484
- hsa-miR-4472
- hsa-miR-4766-5p
- hsa-miR-373-5p
- hsa-miR-3201
- hsa-miR-4433b-3p
- hsa-miR-1909-3p
- hsa-miR-5089-3p
- hsa-miR-448
- hsa-miR-922
- hsa-miR-452-5p
- hsa-miR-520d-5p
- hsa-miR-1827
- hsa-miR-17-5p
- hsa-miR-142-3p
- hsa-miR-6752-5p
- hsa-miR-20a-5p
- hsa-miR-1294
- hsa-miR-4255
- hsa-miR-4529-5p
- hsa-miR-15b-5p
- hsa-miR-2467-3p
- hsa-miR-15a-5p
- hsa-miR-892b
- hsa-miR-6768-3p
- hsa-miR-1205
- hsa-miR-335-5p
- hsa-miR-29c-3p
- hsa-miR-6132
- hsa-miR-519d-3p
- hsa-miR-4520-3p
- hsa-miR-6838-5p
- hsa-miR-497-5p
- hsa-miR-98-5p
- hsa-miR-6722-3p
- hsa-miR-371a-5p
- hsa-miR-6836-5p
- hsa-miR-6835-5p
- hsa-miR-6842-5p
- hsa-miR-4791
- hsa-miR-760
- hsa-miR-6884-3p
- hsa-miR-205-5p
- hsa-miR-892c-3p
- hsa-miR-20b-5p
- hsa-miR-4447
- hsa-miR-93-5p
- hsa-miR-424-5p
- hsa-miR-193b-3p
- hsa-miR-495-5p
- hsa-miR-371b-5p
- hsa-miR-106b-5p
- hsa-miR-548an
- hsa-miR-7110-5p
- hsa-miR-124-3p
- hsa-miR-10b-5p
- hsa-miR-193a-3p

microRNA set: laminin-10 complex (GO:0043259)
